ifenprodil
Homo sapiens, Harmonizome dataset CTD Gene-Chemical Interactions

Link: http://ctdbase.org/detail.go?type=chem&acc=C010739
Set type: chemical
Association: gene-chemical associations by manual literature curation
Measurement: association by literature curation

Genes (8):
- FOS (Fos proto-oncogene, AP-1 transcription factor subunit)
- GRIA1 (glutamate ionotropic receptor AMPA type subunit 1)
- GRIN1 (glutamate ionotropic receptor NMDA type subunit 1)
- GRIN2A (glutamate ionotropic receptor NMDA type subunit 2A)
- GRIN2B (glutamate ionotropic receptor NMDA type subunit 2B)
- KCNH2 (potassium voltage-gated channel subfamily H member 2)
- MAPK1 (mitogen-activated protein kinase 1)
- MAPK3 (mitogen-activated protein kinase 3)
